decreased serotonin level
Mus musculus, Mouse Genome Informatics, Mammalian Phenotype annotations of single-gene genotypes

reduction in the amount of biochemical messenger and regulator, found in the CNS, gastrointestinal tract, and produced by platelets that mediates neurotransmission, gastrointestinal motility, hemostasis, and cardiovascular integrity

Identifier: MP:0010070
Synonyms: decreased 5-HT level; decreased 5-hydroxytryptamine level; decreased enteramine level; decreased hippophaine level; decreased hydroxytryptamine level; reduced serotonin concentration
Parent terms: is a abnormal serotonin level; is a decreased hormone level
Child terms with annotated genes: decreased platelet serotonin level (16)

Genes whose perturbation gives this phenotype (24):
- Celf6 (CUGBP, Elav-like family member 6): Celf6<tm1.2Jdd>/Celf6<tm1.2Jdd> PMID:23407934
- Crtc1 (CREB regulated transcription coactivator 1): Crtc1<Gt(XK522)Byg>/Crtc1<Gt(XK522)Byg> PMID:22592058
- Ddc (dopa decarboxylase): Ddc<tm1.1Nwlh>/Ddc<tm1.1Nwlh> PMID:23275025; Ddc<tm1Umon>/Ddc<tm1Umon> PMID:28973165
- Disc1 (disrupted in schizophrenia 1): Disc1<tm1Kozo>/Disc1<tm1Kozo> PMID:21903668
- En1 (engrailed 1): En1<tm1(Otx2)Wrst>/En1<+> PMID:12764108
- Esr2 (estrogen receptor 2 (beta)): Esr2<tm1Unc>/Esr2<tm1Unc> PMID:15642619
- Gch1 (GTP cyclohydrolase 1): Gch1<em1Ypt>/Gch1<em1Ypt> PMID:30742839
- Lrp5 (low density lipoprotein receptor-related protein 5): Lrp5<tm1Kry>/Lrp5<tm1Kry> PMID:19041748
- Lrtm2 (leucine-rich repeats and transmembrane domains 2): Lrtm2<tm1.1Jaru>/Lrtm2<tm1.1Jaru> PMID:35615067
- Maged1 (MAGE family member D1): Maged1<tm1Tnab>/Y PMID:22457503; Maged1<tm1Tnab>/Maged1<tm1Tnab> PMID:22457503
- Mchr1 (melanin-concentrating hormone receptor 1): Mchr1<tm1Lex>/Mchr1<tm1Lex> PMID:15988472
- Mecp2 (methyl CpG binding protein 2): Mecp2<tm1.1Bird>/Y PMID:20633611
- Mitf (melanogenesis associated transcription factor): Mitf<Mi>/Mitf<Mi> PMID:9949161; Mitf<mi-tg>/Mitf<mi-tg> PMID:9949161
- Nenf (neuron derived neurotrophic factor): Nenf<tm1Mkga>/Nenf<tm1Mkga> PMID:24058337
- Pah (phenylalanine hydroxylase): Pah<enu2>/Pah<enu2> PMID:12499868; Pah<em1Skym>/Pah<em1Skym> PMID:33790381
- Prss57 (serine protease 57): Prss57<tm1.1Gne>/Prss57<tm1.1Gne> PMID:33214666
- Pts (6-pyruvoyl-tetrahydropterin synthase): Pts<tm1Ich>/Pts<tm1Ich> PMID:11517215
- Rnf180 (ring finger protein 180): Rnf180<tm1.1Jaru>/Rnf180<tm1.1Jaru> PMID:23926250
- Slc18a2 (solute carrier family 18 (vesicular monoamine), member 2): Slc18a2<tm2Kmo>/Slc18a2<tm2Kmo> PMID:11463816
- Slc25a12 (solute carrier family 25 (mitochondrial carrier, Aralar), member 12): Slc25a12<Gt(OST123999)Lex>/Slc25a12<Gt(OST123999)Lex> PMID:23216354
- Slc6a4 (solute carrier family 6 (neurotransmitter transporter, serotonin), member 4): Slc6a4<tm1Kpl>/Slc6a4<tm1Kpl> PMID:10841514; Slc6a4<tm1Kpl>/Slc6a4<tm1Kpl> PMID:9547354; Slc6a4<tm1Kpl>/Slc6a4<tm1Kpl> PMID:16380550
- Spr (sepiapterin reductase): Spr<tm1Spo>/Spr<tm1Spo> PMID:16532389; Spr<tm1Lex>/Spr<tm1Lex> PMID:18201550
- Tph1 (tryptophan hydroxylase 1): Tph1<tm1Mlt>/Tph1<tm1Mlt> PMID:14597720
- Tph2 (tryptophan hydroxylase 2): Tph2<tm1Mca>/Tph2<+> PMID:18212115; Tph2<tm1Mca>/Tph2<tm1Mca> PMID:18212115; Tph2<tm1Lex>/Tph2<tm1Lex> PMID:18923670; 4 more

Further genes annotated to more specific terms (16):
- Dtnbp1 (dystrobrevin binding protein 1)
- Ap3b1 (adaptor-related protein complex 3, beta 1 subunit)
- Rabggta (Rab geranylgeranyl transferase, a subunit)
- Rab27a (RAB27A, member RAS oncogene family)
- Slc7a11 (solute carrier family 7 (cationic amino acid transporter, y+ system), member 11)
- Bloc1s5 (biogenesis of lysosomal organelles complex-1, subunit 5, muted)
- Hps3 (HPS3, biogenesis of lysosomal organelles complex 2 subunit 1)
- Bloc1s6 (biogenesis of lysosomal organelles complex-1, subunit 6, pallidin)
- Slc35d3 (solute carrier family 35, member D3)
- Hps5 (HPS5, biogenesis of lysosomal organelles complex 2 subunit 2)
- Lyst (lysosomal trafficking regulator)
- Ap3d1 (adaptor-related protein complex 3, delta 1 subunit)
- Hps4 (HPS4, biogenesis of lysosomal organelles complex 3 subunit 2)
- Bloc1s4 (biogenesis of lysosomal organelles complex-1, subunit 4, cappuccino)
- Rab27b (RAB27B, member RAS oncogene family)
- Hps1 (HPS1, biogenesis of lysosomal organelles complex 3 subunit 1)
